Structure: postcloacal sensillum
Species: Caenorhabditis elegans
Database: WormBase anatomy annotations
Description: a bilateral pair of sensilla immediately posterior of the cloaca.
Identifier: WBbt:0005487
Parent terms: is a male-specific; is a sensillum
Child terms with annotated genes: PC neuron (7); postcloacal sensillum right (8); postcloacal sensillum left (8)

Genes expressed here (9):
- gpa-1 (Guanine nucleotide-binding protein alpha-1 subunit): partial, WBPaper00003465
- csb-1 (DNA repair and recombination protein RAD54-like): WBPaper00005346
- nphp-1 (Nephrocystin-1-like protein): partial, WBPaper00025076
- unc-31 (Calcium-dependent secretion activator): WBPaper00064629
- pck-1 (Phosphoenolpyruvate carboxykinase): WBPaper00059520
- unc-43 (Calcium/calmodulin-dependent protein kinase II association-domain domain-containing protein;Calcium/calmodulin-dependent protein kinase type II): WBPaper00031105
- angl-1 (Endonuclease/exonuclease/phosphatase domain-containing protein): WBPaper00050558
- egl-2 (Potassium voltage-gated channel protein eag): WBPaper00059520
- cdc-25.4 (M-phase inducer phosphatase): WBPaper00050301

Further genes annotated to more specific terms (8):
egl-17, cho-1, unc-17, unc-103, unc-7, rig-6, gar-3, cysl-1
